Set: MP_ABNORMAL_SPERM_ANNULUS_MORPHOLOGY
Species: Mus musculus
Database: MSigDB 2026.2.Mm, Mammalian Phenotype Ontology
Description: any structural anomaly of the ring-like, filamentous structure located at the distal end of the midpiece of the sperm flagellum; the annulus is thought to form a diffusion barrier between the midpiece and the principal piece and serve as a stabilizing structure for tail rigidity
Exact source: MP:0009834

Members (20):
- Actl7b (actin-like 7b)
- Atat1 (alpha tubulin acetyltransferase 1)
- Baz1a (bromodomain adjacent to zinc finger domain 1A)
- Cabs1 (calcium binding protein, spermatid specific 1)
- Cby3 (chibby family member 3)
- Ccnyl1 (cyclin Y-like 1)
- Cdk16 (cyclin dependent kinase 16)
- Cfap91 (cilia and flagella associated protein 91)
- Cibar1 (CBY1 interacting BAR domain containing 1)
- Ddhd1 (DDHD domain containing 1)
- Dnah2 (dynein, axonemal, heavy chain 2)
- Eno4 (enolase 4)
- Prss50 (serine protease 50)
- Septin12 (septin 12)
- Septin4 (septin 4)
- Slc22a14 (solute carrier family 22 (organic cation transporter), member 14)
- Slc26a8 (solute carrier family 26, member 8)
- Slirp (SRA stem-loop interacting RNA binding protein)
- Spata6 (spermatogenesis associated 6)
- Ttc21a (tetratricopeptide repeat domain 21A)
